microRNA set: positive regulation of DNA-directed DNA polymerase activity (GO:1900264)
Species: Mus musculus
Database: miEAA, GO Annotations indirect mature

microRNAs (1):
mmu-miR-376a-3p
